microRNA set: metanephric capsule specification (GO:0072267)
Species: Mus musculus
Database: miEAA, GO Annotations indirect mature

microRNAs (1):
mmu-miR-471-5p
